# paroxysmal extreme pain disorder

Organism: Homo sapiens
Source: GenCC gene-disease validity submissions

Genes (1):
- SCN9A (sodium voltage-gated channel alpha subunit 9): strong (autosomal dominant, Labcorp Genetics (formerly Invitae)) PMID:17145499 PMID:21698661; supportive (autosomal dominant, Orphanet) PMID:17145499

Identifier: MONDO:0008179
